Organism: Homo sapiens
Source: Enrichr library CCLE Proteomics 2020
Set type: proteins with high abundance in a cell line or tissue by mass spectrometry
Resource: https://portals.broadinstitute.org/ccle

Genes (1043):
AARSD1, ABCA5, ABI1, ABI3, ABITRAM, ACADM, ACAP1, ACAP2, ACIN1, ACO2, ACTA2, ACTB, ACTG1, ACTMAP, ACY3, ACYP2, ADAMTS12, ADM, AFMID, AFP, AIP, AKAP11, AKAP13, AKAP8L, AKNA,
AKR7A2, ALKBH3, ALKBH5, ALOX5, ALOX5AP, AMER2, ANKRD13A, ANKRD13D, ANKRD44, ANXA6, APBB1IP, APIP, APOA1, APOBR, ARHGAP15, ARHGAP25, ARHGAP45, ARHGAP9, ARHGDIB, ARHGEF18, ARHGEF6, ARHGEF7, ARID4A, ARL14EP, ARMC5,
ARMC6, ARMC7, ARPC5, ARPC5L, ARSG, ASB8, ATF7, ATG4C, ATIC, ATP2A1, ATP2A3, ATP5F1B, ATP5F1D, ATP5IF1, ATP5PD, ATP5PF, BABAM1, BACH2, BAG1, BAG2, BAG6, BANK1, BANP, BBS7, BCAS4,
BCAT1, BCL11A, BCL11B, BCL2, BCL2L11, BCL2L12, BCL2L2, BCL6, BCL7A, BECN1, BHMT, BICDL1, BICRAL, BIN3, BLNK, BLOC1S1, BLOC1S3, BLOC1S5, BMF, BORCS6, BPGM, BPNT1, BRAP, BRD7, BRK1,
BRMS1, BTK, C19orf25, C1orf52, C1QBP, C2CD3, C2orf76, C4BPA, C9, C9orf85, CAB39L, CACYBP, CAMK1, CAMK1D, CAMK2D, CAPZA1, CARD11, CARD14, CARMIL2, CASC3, CASP8AP2, CASP9, CASTOR1, CBFB, CBS,
CCDC124, CCDC150, CCDC174, CCDC18, CCDC25, CCDC28A, CCDC28B, CCDC43, CCDC69, CCDC88B, CCM2, CCSAP, CCT2, CCT5, CCT6A, CD180, CD19, CD22, CD27, CD37, CD38, CD40, CD48, CD53, CD72,
CD74, CD79A, CD79B, CD86, CD96, CDC26, CDC37, CDK14, CDK6, CDKN2C, CDKN2D, CDKN3, CDV3, CENPW, CEP120, CEP128, CEP135, CEP192, CEP250, CEP290, CEP83, CEP85L, CFAP298, CFAP410, CFAP97,
CHAC2, CHAMP1, CHD3, CHN2, CHRDL2, CKM, CLASP2, CLEC2D, CLIC4, CLPP, CLTA, CNN2, CNOT4, CNOT6L, CNTRL, CNTROB, COL6A6, COL9A2, COLEC11, COMMD3, COMMD6, COMMD8, COMP, COPS7B, COPS8,
CORO1A, CORO6, COTL1, COX11, CPN1, CPSF4, CRACR2A, CRADD, CRLF3, CRTC1, CRY1, CSF2RA, CSK, CSRP3, CUX1, CXCR4, CYB561A3, CYBB, CYFIP2, CYRIA, CYTIP, DAB1, DAPP1, DAZAP1, DBF4,
DBI, DBNL, DCAF16, DCAF17, DCHS2, DCK, DCLRE1B, DCN, DCP1B, DCTPP1, DCUN1D2, DDI2, DDX3Y, DEF8, DENND1C, DENND4A, DEPTOR, DERL2, DLG2, DMTF1, DMXL1, DNAAF10, DNAH11, DNAH3, DNAJA2,
DNAJB2, DNAJC2, DNAJC7, DNAJC8, DNM1L, DOCK2, DOCK8, DOK3, DPF2, DPH5, DPP10, DTD2, DTNBP1, DUS4L, DUSP16, DUSP28, DYRK1B, E2F2, E2F8, EAF2, EBF1, EEF1AKMT1, EEF1AKMT2, EEPD1, EIF1AY,
EIF3F, EIF3G, EIF3I, EIF4H, EIF5A, ELAVL1, ELF4, ELK4, ELL3, ELMO1, ELN, ELOB, ELOC, ELOF1, ELP5, EPB41, EPS15, EPS15L1, ERG, ERI1, ESCO1, ESD, ESPNL, ETFA, ETS1,
EVL, EYA3, EZHIP, F10, FABP5, FAHD2A, FAM107B, FAM114A2, FAM117A, FAM133A, FAM168A, FAM204A, FAM20C, FAM53C, FANCE, FBXL15, FBXO30, FBXO44, FBXO46, FCHSD2, FCRLA, FGD4, FGD6, FGFR1OP2, FIGNL1,
FKBP15, FKBP4, FKTN, FLI1, FNBP1, FNBP4, FOXO1, FRA10AC1, FRMPD3, FSIP2, GABARAPL1, GABARAPL2, GAL3ST2, GALK1, GAMT, GAPDH, GAPDHS, GATAD2A, GATD3, GC, GCH1, GCHFR, GEN1, GFRA2, GGA1,
GGA2, GGA3, GINS2, GINS3, GIT2, GLCCI1, GLRX, GLRX3, GMEB1, GMEB2, GMIP, GMPS, GNG7, GPALPP1, GPD1, GRAP, GRAP2, GRB2, GREB1L, GRHPR, GSTP1, GTF2A1, GTF2E1, GTF2E2, GTF2F1,
GTF2F2, GTPBP3, GUCY2C, HAGHL, HAL, HASPIN, HAUS8, HBP1, HDAC10, HDAC5, HDAC7, HDDC2, HDGFL2, HDHD2, HEMGN, HGH1, HHEX, HIVEP3, HLA-DMB, HLA-DOA, HLA-DOB, HLA-DPA1, HLA-DPB1, HLA-DQA1, HLA-DQB1,
HLA-DRB1, HLA-DRB3, HLA-DRB5, HMBOX1, HMCES, HMGB1, HMGN1, HNRNPC, HNRNPL, HNRNPM, HOXB4, HPS6, HSH2D, HSPA14, HSPH1, HTATSF1, HYLS1, ICAM2, ICAM3, ID3, IDNK, IFI30, IFITM2, IFT122, IGF2BP3,
IGFLR1, IGFN1, IGHG3, IGKC, IKZF1, IKZF3, IL16, IL32, ILRUN, ING1, INPP5B, INPP5D, IRAG2, IRAK4, IRF5, IRF8, IRX5, ISG20, ITGA11, ITGA4, ITGAL, ITGB2, ITSN2, JCHAIN, KATNAL1,
KATNAL2, KBTBD8, KCTD20, KCTD9, KDM4B, KDM6B, KHSRP, KIAA0040, KIF26B, KIF27, KLHL14, KLHL18, KLK11, KPNA3, KPNA4, KPTN, KTI12, KYNU, LAP3, LARP4B, LCK, LCP1, LDAH, LEF1, LIAS,
LIMD2, LIME1, LIMK1, LIN52, LIPE, LPXN, LRCH3, LRRC32, LRRC40, LRRC58, LRTM3, LSM6, LSM7, LSP1, LYN, LYPLA1, LZTS1, MAB21L1, MAP2K1, MAP2K2, MAP3K1, MAP4K1, MAP4K2, MAPK10, MAPK8IP3,
MAPRE2, MARCKSL1, MARF1, MAST3, MATK, MBD2, MBD4, MBNL1, MCM4, MCTS1, MDH2, MDM4, MED12L, MED26, MEF2B, MEIOC, MEMO1, METAP2, METTL14, METTL3, MFHAS1, MGMT, MILR1, MKNK2, MKRN1,
MKRN2, MKRN3, MLH3, MOB3A, MPHOSPH9, MRNIP, MRPS31, MRTFA, MS4A1, MSI2, MTHFR, MTPN, MYBL2, MYCBP, MYCBP2, MYG1, MYH8, MYL4, MZB1, MZT1, N4BP3, NAALAD2, NAB2, NADK, NAIP,
NAP1L4, NAPG, NASP, NAT9, NCAPH, NCBP2, NCF1B, NCF4, NCK1, NCKAP1L, NCOA3, NCOA7, NDUFAB1, NECAP2, NEIL1, NEK8, NEK9, NFATC1, NFATC2, NFATC3, NFATC4, NFKB1, NFKBIA, NFKBIB, NFKBIE,
NHP2, NLGN1, NLK, NOL8, NOX1, NRBF2, NRF1, NRGN, NSUN6, NT5C3A, NUCLEOLIN, NUDCD2, NUDT1, NUDT11, NUDT7, NUP43, NUP62, OBI1, OBSCN, ODAD2, ODF2, OLA1, OLFM1, OSBPL3, OTUD6B,
OTULIN, OXCT1, OXSR1, PA2G4, PABPC1, PABPC1L, PAG1, PAGE1, PAGR1, PAK2, PALD1, PALM2AKAP2, PALS2, PAPSS1, PARVG, PASK, PAX1, PAX5, PBK, PCBP1, PCBP2, PCBP3, PCDH19, PCF11, PCLO,
PDC, PDCD4, PDCL, PDE6D, PDGFRL, PDLIM2, PDXP, PDZRN3, PEG10, PELI1, PEX19, PEX5, PFAS, PFN1, PHF10, PHF6, PHOX2B, PHYKPL, PIH1D1, PIK3AP1, PIK3IP1, PIN1, PINX1, PIP4K2A, PITHD1,
PITX1, PLA2G2A, PLA2G6, PLCB2, PLCG2, PLD4, PLEK, PLEKHF2, PLEKHG1, PLEKHO2, PLPBP, PLS3, PMS2, PMS2CL, PNN, PNP, POLB, POLM, POLR2C, POMP, POTEF, POU2AF1, POU2F1, POU2F2, PPA1,
PPAT, PPCDC, PPHLN1, PPIA, PPIH, PPIL3, PPM1B, PPM1E, PPM1K, PPP1R18, PPP1R35, PPP1R7, PPP1R8, PPP2R1B, PPP2R3B, PPP3CC, PPP6R1, PRAG1, PRDM2, PRDX1, PRDX2, PRKAR1B, PRKRIP1, PRMT7, PRMT9,
PROSER1, PRPSAP2, PSG3, PSMA1, PSMA2, PSMA3, PSMA4, PSMA5, PSMA6, PSMB10, PSMB3, PSMB7, PSMC1, PSMC3, PSMC4, PSMC5, PSMC6, PSMD9, PSPC1, PTEN, PTK2B, PTMA, PTPN18, PTPN22, PTPRB,
PTPRC, PTTG1, PXK, R3HCC1, R3HCC1L, RAB30, RAB4B, RABEP1, RAC1, RAC2, RAD17, RAD51B, RAD51D, RALGPS2, RAN, RANBP3, RASA4, RASAL1, RASAL3, RASEF, RASSF2, RASSF5, RAVER1, RBM12, RBM14,
RBM17, RBM23, RBM33, RBM38, RBM48, RBM6, RBM7, RBM8A, RCSD1, REL, RELB, RFC4, RFESD, RFNG, RFTN1, RFX5, RFX7, RFXANK, RFXAP, RGPD2, RGS14, RGS18, RGS19, RGS3, RHOG,
RHOH, RHOJ, RILPL2, RIMS3, RINL, RIPOR2, RLIG1, RNASEH2A, RNASEH2C, RNF126, RNF138, RNF187, RNF216, RNPC3, ROCK1, ROS1, RPA2, RPA3, RPAP3, RPGR, RPIA, RPLP1, RPLP2, RPP25L, RRP1B,
RSRC1, RTF2, RTN4IP1, RUBCN, RUFY1, RUNX3, RUVBL1, RWDD1, RYR1, S100PBP, SAMHD1, SAP18, SAP30, SAP30BP, SASH3, SAXO6, SCAF4, SCRN1, SCUBE2, SDHAF4, SELP, SEMA4A, SEPHS2, SEPTIN6, SERGEF,
SERPINB9, SETD6, SETDB2, SF3B6, SGTA, SH2B2, SH3BGRL, SH3BP1, SH3KBP1, SHMT2, SIKE1, SIPA1, SIRAL2, SIT1, SKA1, SKA3, SKIC8, SLAIN1, SLAMF6, SLC25A31, SLC25A42, SLC2A5, SLC43A1, SLU7, SLX4,
SLX4IP, SLX9, SMAD5, SMAP2, SMARCC2, SMOX, SNAPIN, SNRPA1, SNX15, SNX22, SNX29, SNX29P2, SOBP, SOD1, SOD3, SP100, SP140L, SPC25, SPRED2, SPRR2D, SPRYD3, SPSB2, SRA1, SRP9, SRRM1,
SRRM2, SRRT, SS18, SSBP2, SSH2, ST18, ST3GAL5, ST6GAL1, ST8SIA4, STAMBPL1, STAP1, STAT5B, STK10, STK33, STK4, STMN4, STRAP, STRBP, STX7, SUGT1, SULT1B1, SULT1E1, SUSD6, SVEP1, SWAP70,
SYF2, SYK, SYNRG, SZRD1, TAF13, TAF4, TAF4B, TAF5, TAF6, TAGLN2, TANK, TATDN2, TBC1D1, TBC1D5, TBCB, TBCC, TBX1, TCEA1, TCERG1, TCF3, TCL1A, TCN1, TDRD3, TEC, TERF2IP,
TESC, TET1, TFEB, TGIF2, TIAL1, TICAM1, TIFA, TLE3, TMED8, TMEM131L, TMEM168, TMPO, TNIP1, TNIP2, TNKS, TNRC6B, TNS2, TOGARAM1, TOMM6, TOX, TPD52, TRAF3IP3, TRAF5, TRAK1, TRAPPC13,
TRAPPC2, TRAPPC2L, TRAPPC3, TRAPPC6A, TRDMT1, TRIM38, TRIM46, TRIM9, TRIML2, TRIR, TRMT44, TRNAU1AP, TRPC4, TSC22D4, TSPAN7, TTC1, TTC21A, TTC33, TTC4, TTC5, TTC9, TTI1, TUBB1, TUBB3, TUBB4B,
TUBD1, TWF2, TXNL1, UBAC1, UBE2D2, UBE2G1, UBE2H, UBE2I, UBE2J1, UBE2L3, UBE2N, UBE2NL, UBE2O, UBE2R2, UBE2V2, UBOX5, UBXN7, UCHL3, UCHL5, UGP2, UIMC1, UNC119B, UPF3A, URM1, USP13,
USP16, USP5, VAT1L, VAV1, VCPIP1, VCPKMT, VMAC, VPS4B, VWA3B, WAS, WASF1, WASF2, WDCP, WIPF1, YAF2, YBX1, YJU2, YWHAG, ZBED8, ZBTB14, ZC3H12A, ZC3H12D, ZCCHC2, ZFP36, ZFP62,
ZFTA, ZHX2, ZMYM5, ZNF106, ZNF143, ZNF24, ZNF296, ZNF318, ZNF414, ZNF511, ZNF581, ZNF600, ZNF608, ZNF76, ZNF776, ZNRF2, ZRANB2, ZSCAN29

Set: SUDHL4 HAEMATOPOIETIC AND LYMPHOID TISSUE TenPx26
